Organism: Sus scrofa
Source: Gene Ontology annotations
Aspect: cellular component
Evidence codes: IEA electronic annotation

Genes annotated directly (2):
- MYH11: part of, IEA
- MYH1: part of, IEA

GO term: muscle myosin complex
A filament of myosin found in a muscle cell of any type.
Identifier: GO:0005859
Parent terms: is a myosin II complex; part of contractile muscle fiber
